# negative regulation of mrna metabolic process

Organism: Homo sapiens
Source: Harmonizome dataset GO Biological Process Annotations 2015
Set type: biological process

Any process that stops, prevents or reduces the frequency, rate or extent of mRNA metabolic process. (Gene Ontology, GO_1903312)

Genes (33):
- BAG4 (BAG cochaperone 4)
- BARD1 (BRCA1 associated RING domain 1)
- C1QBP (complement C1q binding protein)
- CCNT1 (cyclin T1)
- CDK9 (cyclin dependent kinase 9)
- CELF4 (CUGBP Elav-like family member 4)
- CTR9 (CTR9 component of Paf1/RNA polymerase II complex)
- DHX34 (DExH-box helicase 34)
- HNRNPA2B1 (heterogeneous nuclear ribonucleoprotein A2/B1)
- NBAS (NBAS subunit of NRZ tethering complex)
- NELFE (negative elongation factor complex member E)
- PABPC1 (poly(A) binding protein cytoplasmic 1)
- PTBP1 (polypyrimidine tract binding protein 1)
- PTBP3 (polypyrimidine tract binding protein 3)
- RBM42 (RNA binding motif protein 42)
- RBMX (RNA binding motif protein X-linked)
- RNF20 (ring finger protein 20)
- RNF40 (ring finger protein 40)
- RNPS1 (RNA binding protein with serine rich domain 1)
- SAP18 (Sin3A associated protein 18)
- SECISBP2 (SECIS binding protein 2)
- SFSWAP (splicing factor SWAP)
- SRSF10 (serine and arginine rich splicing factor 10)
- SRSF12 (serine and arginine rich splicing factor 12)
- SRSF4 (serine and arginine rich splicing factor 4)
- SRSF6 (serine and arginine rich splicing factor 6)
- SRSF7 (serine and arginine rich splicing factor 7)
- SRSF9 (serine and arginine rich splicing factor 9)
- SUPT5H (SPT5 homolog, DSIF elongation factor subunit)
- TMBIM6 (transmembrane BAX inhibitor motif containing 6)
- TOB1 (transducer of ERBB2, 1)
- U2AF2 (U2 small nuclear RNA auxiliary factor 2)
- ZC3H14 (zinc finger CCCH-type containing 14)

Link: http://amigo.geneontology.org/amigo/term/GO:1903312
